Familial prostate cancer
Homo sapiens, Enrichr library Rare Diseases AutoRIF ARCHS4 Predictions

Set type: genes associated with a disease
Resource: https://amp.pharm.mssm.edu/geneshot/

Genes (200):
IRAK1, TGOLN2, RPS6KA1, SMG5, SLC4A2, ACIN1, CNOT3, MGAT4B, RAB5C, SH3BP1, LAMP1, FAM120A, PHRF1, FOSL2, CERS2, RAPGEF1, TRIM25, AP1B1, HNRNPUL1, SART1, GRK2, MAP3K11, SURF4, ERGIC1, STAT6,
CAPZB, EIF4G1, AKT1S1, FBRS, TNFAIP2, SRC, PNPLA6, MYH9, TATDN2, CAPN1, P4HB, DIAPH1, GNB2, BCL3, OGFR, ZC3H12A, EHBP1L1, SRXN1, PRPF8, SZRD1, FLII, HIRA, CEBPB, SEC24C, HDAC1,
NADK, SQOR, IL13RA1, SBNO2, LRRC59, KLF16, PRRC2A, PPIF, PLXNB2, STK40, SEC61A1, HELZ2, CNOT1, FURIN, PI4K2B, AP5B1, PPP1R18, RNF19B, NUCB1, SEC16A, ESRRA, ANAPC2, GCN1, TCIRG1, HDLBP,
ISY1-RAB43, IFNGR2, GRN, GATAD2A, LASP1, DHX37, HMGXB3, BAG6, LILRB2, TNFRSF14, SLC39A7, CTSZ, WDR81, GANAB, ACTN4, PLCB3, MGAT1, B4GALT5, TRIP12, CLPTM1, PPP6R1, WDR1, PIEZO1, NACC1, MAN2B1,
SEPTIN9, HDGF, LRP10, PRPF19, RELB, NFKB2, RPS6KA4, RAB20, LITAF, MAP2K3, TMEM63B, ABCC1, PACSIN2, SMARCD2, CALR, CLUH, PTBP1, MAPKAPK2, PCNX3, AKT1, CORO1B, TICAM1, U2AF2, ARHGEF2, RAB1B,
VPS37C, SUPT6H, NOP9, TNIP1, ZNF592, ELF4, KIAA2013, CCDC71, HNRNPL, ZDHHC5, CTDSP1, GRINA, KDM5C, BLTP2, MOGS, UBE2Z, ABCD1, PIK3R5, STXBP2, UNC93B1, TRAPPC10, GRAMD1A, PDIA4, KHNYN, TKT,
RXRA, UPF1, PSMD3, TLN1, TPD52L2, ACTR2, CHPF2, DOT1L, PRKCD, MYO9B, DCAF15, DNM2, PARP4, ELL, ARHGEF11, APH1A, GAA, INCENP, CHMP4B, PBX2, XAB2, MARK2, TBC1D9B, TMBIM1, NFKB1,
SDF4, EIF3B, INPPL1, CANT1, TNFRSF1B, CMTR1, NUMA1, CAPNS1, ANXA11, RAB35, NINJ1, RRBP1, EHD1, ARAP1, EFHD2, VASP, RNPEP, GAK, PTPN1, ADAR, KDM2A, TRAF7, TMEM127, IGF2R, PIM3
